Organism: Homo sapiens
Source: Harmonizome dataset GO Biological Process Annotations 2023
Set type: biological process
Association: gene-biological process associations from curated gene annotations
Measurement: association by literature curation

Genes (7):
STAT1, JAK1, IL9R, STAT3, JAK3, IL2RG, STAT5A

Gene list: cellular response to interleukin-9
Link: http://amigo.geneontology.org/amigo/term/GO_0071355
